PMC8321693-LSA-2021-01139 TableS6.xls-S6-1-Table S6 Candidates Of HOTAIR And YBX1 Co-Regulated Genes YBX1
Homo sapiens, Enrichr library Rummagene transcription factors

Study: PMC8321693
Set type: gene sets mined from supplementary tables of open-access papers
Resource: https://rummagene.com/

Genes (319):
IRF7 DENND2B SLC67A1 PCDH7 MRPL19 MELK CTDSP1 CALML4 SMARCD1 H4C16 UBIAD1 SPAG9 FXYD5 SLC44A2 CDKN1A PLEKHM1 PLSCR1 CDCA8 FAAP20 ABCB6 ARPC5 ERCC1 NRG1 MSI2 SFN
APOL3 AKTIP MRPL13 INSIG1 CHDH OAS1 PAIP2 NRIP3 NEURL3 LRP8 IFIT1 LONP2 OASL IL27RA ADAR CXCL3 TENT5C IFITM3 H4C11 CAPN12 TMC6 CAVIN1 H4C5 H4C2 OAS2
LYST DROSHA FBXO17 RAC1 CCNYL3 ITGA3 CATSPER2 H2AC18 ZFYVE26 ACLY ACCS GSTP1 TICAM1 CSTPP1 TTPAL APOL4 PFN2 EFEMP1 USP12 MAP3K20 HAS3 DTL KLC1 RUMY2 SLFN11
CASP4 RASA1 STX11 EVL ADD3 RALA GDF15 E2F5 SRP9 IFI27L2 H4C15 ZNF483 FBXW11 CAV1 H4C13 UAP1 MYO3B POLDIP3 RPS6KB1 PTBP3 ARMCX5 PARP9 DHRS3 ZNF318 KRT18
DIAPH3 ARHGEF7 KLF2 DHX58 TUBA4A ZBTB4 RUMY4 APOL1 PLAGL2 SP110 IFNL3 ARL6IP1 MX2 IFIH1 OSTC COMMD10 PARP12 CXCL1 PTPMT1 BTBD3 EIF4B MTHFD1L SOX4 CA8 KCNMA1
LGALS8 MYBL1 TMEM140 CKAP4 CD44 UBA2 RUMY1 LDAF1 ADARB1 ISG20 MICA ACACA NAMPT GOSR1 CCNYL2 RHOU KIF3B CCM2L VWA1 CCNYL1 SLFN13 ELL LAMC2 FAM13B MLLT6
RAP1GAP IFIT3 CPD AMD1 KIF23 SF3B4 FBXO32 H4C14 NUMB ASPH H2AC19 SYT11 EEIG1 WDR26 NFKB2 PTBP2 MAP1S DHX33 HOXC4 ALG13 UBFD1 BST2 BAZ2B SLC12A2 IDH1
PPP2R2B SPAST NCAPD2 SLC15A3 NT5C3A B2M SP1 PARP14 NLK XAF1 EPSTI1 IFIT2 CREB1 DTX3 SP100 H2AC20 HACD3 ZC3HAV1 CCL5 TTC9B MAPK8IP2 IFNL1 IFI44L HSBP1 SLC7A11
TDRD7 MRPS6 VPS26A MX1 RNF145 ABHD11 PEMT GPX7 SOD2 ZSWIM4 H4C8 METTL21A CERK ATG4A ATF3 ANO6 GNB5 HELZ2 IFIT1B RBIS MTO1 RAB5B FN3KRP H4C3 TAF12
SYP TMEM151A ELP4 PPP2R1B VGF H4C4 MICB AHNAK RIPPLY2 PRDX6 SLC30A5 APOL2 TYMP ATP2B4 CNN2 DGKD UBQLN1 ISG15 DUSP19 HMOX1 GTSE1 CREBRF IFI27 CORO6 CTBP2
ZNFX1 POFUT1 PRKCA RHEB EAF1 PHF19 FBLN1 IFI27L1 EGR1 RTN3 MCFD2 RUMY3 ZCCHC7 IL17RB COL11A1 H4C6 PNMA3 CX3CL1 NT5DC1 ETS2 IFNL2 ABHD2 CMTM6 SLC36A1 DICER1
NETO2 TMEM167A BCL6 CCDC32 H2BC5 NEBL CDK6 MNT DAGLB PBX3 HNRNPH3 SRPK2 COL5A2 ACOT7 TCIRG1 CCL20 CLEC16A IRF9 CXCL2 CTDSP2 TNFRSF1B CASP1 H4C1 NR2F6 IFITM1
ALDH1A3 SPHK1 H4C9 SMAD5 NME4 OPN3 ARL14 FAF1 XXYLT1 H4C12 RAB3IL1 F2RL2 CASP5 UBE2L6 TOMM34 CDKN2D FAM120A LHPP SSTR2
